Fas
Homo sapiens, INOH, ConsensusPathDB

Genes (24):
- MAP3K5 (mitogen-activated protein kinase kinase kinase 5)
- MAPK10 (mitogen-activated protein kinase 10)
- MAPK8 (mitogen-activated protein kinase 8)
- YWHAQ (tyrosine 3-monooxygenase/tryptophan 5-monooxygenase activation protein theta)
- YWHAE (tyrosine 3-monooxygenase/tryptophan 5-monooxygenase activation protein epsilon)
- MAPK9 (mitogen-activated protein kinase 9)
- MAP2K7 (mitogen-activated protein kinase kinase 7)
- BID (BH3 interacting domain death agonist)
- CYCS (cytochrome c, somatic)
- FASLG (Fas ligand)
- APAF1 (apoptotic peptidase activating factor 1)
- SFN (stratifin)
- BAX (BCL2 associated X, apoptosis regulator)
- CASP9 (caspase 9)
- MAP2K4 (mitogen-activated protein kinase kinase 4)
- FAS (Fas cell surface death receptor)
- FADD (Fas associated via death domain)
- CASP8 (caspase 8)
- YWHAZ (tyrosine 3-monooxygenase/tryptophan 5-monooxygenase activation protein zeta)
- YWHAH (tyrosine 3-monooxygenase/tryptophan 5-monooxygenase activation protein eta)
- YWHAG (tyrosine 3-monooxygenase/tryptophan 5-monooxygenase activation protein gamma)
- YWHAB (tyrosine 3-monooxygenase/tryptophan 5-monooxygenase activation protein beta)
- CASP3 (caspase 3)
- DAXX (death domain associated protein)
